Relations of Homo sapiens DIS3 in curated interaction databases, through Pathway Commons

DIS3 interacts with ACE2 (BioGRID) [PMID 36057605]; AHNAK (IntAct/BioGRID) [PMID 30021884]; AICDA (BioGRID) [PMID 21255825]; ARHGAP24 (BioGRID) [PMID 36168627]; ARMC5 (BioGRID) [PMID 35687106]; ATG16L1 (BioGRID) [PMID 30196744]; AXL (IntAct/BioGRID) [PMID 35384245]; BABAM1 (IntAct/BioGRID) [PMID 19615732]; BCL2L14 (IntAct/BioGRID) [PMID 30833792]; BIRC3 (BioGRID) [PMID 30948266]; BMPR1A (BioGRID) [PMID 27684187]; BRD4 (BioGRID) [PMID 32416067]; C1D (IntAct/BioGRID) [PMID 28514442, 33961781]; C1orf174 (BioGRID) [PMID 33961781]; CCT8L2 (BioGRID) [PMID 33961781]; CD14 (BioGRID) [PMID 33961781]; CD274 (BioGRID) [PMID 32941674]; CDC34 (BioGRID) [PMID 29564676]; CDK5 (IntAct/BioGRID) [PMID 27173435]; CFTR (IntAct) [PMID 36012204]; CHORDC1 (IntAct/BioGRID) [PMID 27173435]; CIAO2A (BioGRID) [PMID 33961781]; CLEC16A (BioGRID) [PMID 36538041]; COPZ1 (IntAct/BioGRID) [PMID 27173435]; CUL3 (IntAct/BioGRID) [PMID 21145461, 35563538].
DIS3 interacts with CUL5 (IntAct/BioGRID) [PMID 21145461]; CYP1A1 (IntAct/BioGRID) [PMID 26186194, 28514442]; DCTN3 (BioGRID) [PMID 33961781]; DCX (IntAct/BioGRID) [PMID 26186194, 28514442, 33961781]; DDRGK1 (BioGRID) [PMID 32807901]; DGUOK (BioGRID) [PMID 35831314]; DISC1 (IntAct) [PMID 31413325]; DLX4 (IntAct/BioGRID) [PMID 28514442, 33961781]; DNAJB1 (BioGRID) [PMID 33961781]; DNAJB6 (BioGRID) [PMID 33961781]; DRG1 (IntAct/BioGRID) [PMID 27173435]; DUSP22 (BioGRID) [PMID 28675297]; EEF1AKMT3 (BioGRID) [PMID 33961781]; EFTUD2 (BioGRID) [PMID 28515276]; EGFR (BioGRID) [PMID 24797263]; EID3 (IntAct/BioGRID) [PMID 28514442]; EP300 (BioGRID) [PMID 33742100]; EPB41L5 (BioGRID) [PMID 33961781]; EXOSC1 (IntAct/BioGRID/HPRD) [PMID 11719186, 20531386]; EXOSC10 (BIND/IntAct/BioGRID/HPRD) [PMID 11719186, 15231747, 20531386, 21255825, 23756462, 26344197]; EXOSC2 (IntAct/BioGRID/HPRD) [PMID 11719186, 20531386, 26344197, 33961781]; EXOSC3 (IntAct/BioGRID/HPRD) [PMID 11719186, 20531386, 20531389, 21255825, 33961781]; EXOSC4 (IntAct/BioGRID/HPRD) [PMID 11719186, 20531386, 26344197]; EXOSC5 (IntAct/BioGRID/HPRD) [PMID 11719186, 20531386]; EXOSC6 (HPRD) [PMID 11719186].
DIS3 interacts with EXOSC7 (IntAct/BioGRID/HPRD) [PMID 11719186, 20531386, 26344197]; EXOSC8 (BIND/IntAct/BioGRID/HPRD) [PMID 11719186, 15231747, 20531386, 35831314]; EXOSC9 (IntAct/BioGRID/HPRD) [PMID 11719186, 20531386, 26344197]; FAM133A (BioGRID) [PMID 33961781]; FAM181A (BioGRID) [PMID 33961781]; FBXW7 (BioGRID) [PMID 33658012]; FGB (IntAct/BioGRID) [PMID 28514442, 33961781]; GAS2L1 (IntAct/BioGRID) [PMID 26186194, 28514442, 33961781]; GGH (BioGRID) [PMID 33961781]; GNAS (BioGRID) [PMID 26344197]; GTF2E2 (IntAct/BioGRID) [PMID 28514442]; HIP1R (BioGRID) [PMID 35831314]; HNF4A (BIND) [PMID 14988562]; HRAS (IntAct) [PMID 34591642]; HSCB (IntAct/BioGRID) [PMID 28380382]; HSPA1L (BioGRID) [PMID 35831314]; HSPA8 (BioGRID) [PMID 32687490]; ICE2 (BioGRID) [PMID 33961781]; IQCF1 (IntAct/BioGRID) [PMID 28514442]; ITFG1 (BioGRID) [PMID 25437307]; JUN (IntAct) [PMID 25609649]; KDF1 (BioGRID) [PMID 32239614]; KPNA1 (BioGRID) [PMID 33961781]; KPNB1 (BioGRID) [PMID 26344197]; LMNA (BioGRID) [PMID 32344865].
DIS3 interacts with LMTK3 (IntAct/BioGRID) [PMID 35384245]; LRRK2 (IntAct) [PMID 24725412, 31046837]; MAPK6 (BioGRID) [PMID 26972000]; MARCHF6 (BioGRID) [PMID 32614325]; MED17 (BioGRID) [PMID 33961781]; MED29 (BioGRID) [PMID 33961781]; MPHOSPH6 (BioGRID) [PMID 33961781]; MRPL42 (BioGRID) [PMID 33961781]; MTPN (BioGRID) [PMID 33961781]; MTREX (BioGRID/HPRD) [PMID 11719186, 20531386]; MUS81 (IntAct/BioGRID) [PMID 28514442, 33961781]; MYC (BioGRID) [PMID 29467282, 36424410]; NAA40 (BioGRID) [PMID 33916271]; NELFE (IntAct/BioGRID) [PMID 26186194, 28514442]; NMD3 (BioGRID) [PMID 26344197]; NME2 (IntAct) [PMID 17353931]; NR2C2 (BioGRID) [PMID 30463901]; NTMT1 (BIND/IntAct/BioGRID) [PMID 15231747]; NTNG1 (BioGRID) [PMID 33961781]; NTRK1 (BioGRID) [PMID 25921289]; OSGEP (BioGRID) [PMID 33961781]; PALS2 (HPRD) [PMID 11719186]; PHB1 (BioGRID) [PMID 27025967]; PIMREG (BioGRID) [PMID 33961781]; PINK1 (BioGRID) [PMID 31300519].
DIS3 interacts with PLEC (IntAct/BioGRID) [PMID 30021884]; PLEKHA4 (BioGRID) [PMID 31091453]; PML (BioGRID) [PMID 34795231]; PPCS (BioGRID) [PMID 35831314]; PPP5C (BioGRID) [PMID 22939629]; PRCC (IntAct/BioGRID) [PMID 27173435]; PRKN (BioGRID) [PMID 35256949, 35509820]; PRMT1 (BioGRID) [PMID 34728620]; PRNP (BioGRID) [PMID 36543142]; PSG11 (BioGRID) [PMID 33961781]; QKI (BioGRID) [PMID 33961781]; RAN (BioGRID) [PMID 26344197]; RAVER1 (BioGRID) [PMID 26344197]; RBM23 (IntAct/BioGRID) [PMID 26186194, 28514442, 33961781]; RBM39 (BioGRID) [PMID 28302793]; RBM45 (IntAct/BioGRID) [PMID 26979993]; RCC1 (BioGRID) [PMID 26344197]; RFXANK (BioGRID) [PMID 33961781]; RHOF (BioGRID) [PMID 31871319]; RICTOR (BioGRID) [PMID 35973513]; RIGI (BioGRID) [PMID 32513696]; RNF103 (BioGRID) [PMID 32614325]; RNF126 (BioGRID) [PMID 26508657]; RNF185 (BioGRID) [PMID 32614325]; RRP1B (IntAct) [PMID 20926688].
DIS3 interacts with SARNP (IntAct/BioGRID) [PMID 27173435]; SCYL2 (IntAct/BioGRID) [PMID 27173435]; SEPHS1 (BioGRID) [PMID 26344197]; SEPTIN11 (IntAct/BioGRID) [PMID 27173435]; SEPTIN7 (IntAct/BioGRID) [PMID 27173435]; SERBP1 (BioGRID) [PMID 33961781]; SERPINB2 (IntAct/BioGRID) [PMID 28514442, 33961781]; SH2D3C (IntAct/BioGRID) [PMID 31980649]; SH3GLB1 (IntAct/BioGRID) [PMID 27173435]; SH3PXD2B (BioGRID) [PMID 22939629]; SIRT7 (BioGRID) [PMID 22586326]; SNCA (BioGRID) [PMID 36634849]; SNRNP27 (IntAct/BioGRID) [PMID 28514442, 33961781]; SOCS2 (BioGRID) [PMID 28883622]; SOCS6 (BioGRID) [PMID 28883622]; SORT1 (IntAct/BioGRID) [PMID 26496610]; SPRTN (BioGRID) [PMID 33567341]; SSBP3 (IntAct/BioGRID) [PMID 26186194, 28514442, 33961781]; STAU1 (BioGRID) [PMID 30948266]; STIP1 (BioGRID) [PMID 33239621]; STXBP3 (BioGRID) [PMID 22939629]; SUB1 (IntAct/BioGRID) [PMID 27173435]; SURF6 (BioGRID) [PMID 33961781]; SYT6 (BioGRID) [PMID 33961781]; TES (BioGRID) [PMID 28378594].
DIS3 interacts with TMEM129 (BioGRID) [PMID 32614325]; TP53 (BioGRID) [PMID 32807901]; TP53BP1 (IntAct/BioGRID) [PMID 29656893]; TRIM14 (BioGRID) [PMID 29053956]; TRIM33 (BioGRID) [PMID 36261009]; TRIM35 (BioGRID) [PMID 33961781]; TRIM67 (BioGRID) [PMID 36215168]; TULP3 (BioGRID) [PMID 33187986]; TWF1 (BioGRID) [PMID 22863883]; TXNIP (BioGRID) [PMID 29378950]; UBR5 (BioGRID) [PMID 32867711]; UBXN6 (BioGRID) [PMID 33961781]; USP32 (BioGRID) [PMID 33961781]; WDR1 (BioGRID) [PMID 22939629]; WDR43 (BioGRID) [PMID 33961781]; WIF1 (BioGRID) [PMID 33961781]; WWOX (BioGRID) [PMID 30619736]; XIRP2 (BioGRID) [PMID 33961781]; YJU2 (IntAct/BioGRID) [PMID 28514442]; ZBED10P (BioGRID) [PMID 33961781]; ZBTB17 (BIND/IntAct/BioGRID/HPRD) [PMID 15231747]; ZNF212 (IntAct/BioGRID) [PMID 28514442]; ZNF428 (BioGRID) [PMID 33961781]; ZRANB1 (BioGRID) [PMID 35944360].
DIS3 is affected by magnesium(2+) (IntAct) [PMID 14681455, 17174896, 20531386, 23352926, 23439679, 23910895 and 2 more].
DIS3 is in a complex with EXOSC1 (IntAct/CORUM) [PMID 11719186, 14681455, 17174896, 20531386, 23352926, 23439679 and 3 more]; EXOSC10 (IntAct/CORUM) [PMID 11719186, 14681455, 17174896, 20531386, 23352926, 23439679 and 3 more]; EXOSC2 (IntAct/CORUM) [PMID 11719186, 14681455, 17174896, 20531386, 23352926, 23439679 and 3 more]; EXOSC3 (IntAct/CORUM) [PMID 11719186, 14681455, 17174896, 20531386, 23352926, 23439679 and 3 more]; EXOSC4 (IntAct/CORUM) [PMID 11719186, 14681455, 17174896, 20531386, 23352926, 23439679 and 3 more]; EXOSC5 (IntAct/CORUM) [PMID 11719186, 14681455, 17174896, 20531386, 23352926, 23439679 and 3 more]; EXOSC6 (IntAct/CORUM) [PMID 11719186, 14681455, 17174896, 20531386, 23352926, 23439679 and 3 more]; EXOSC7 (IntAct/CORUM) [PMID 11719186, 14681455, 17174896, 20531386, 23352926, 23439679 and 3 more]; EXOSC8 (IntAct/CORUM) [PMID 11719186, 14681455, 17174896, 20531386, 23352926, 23439679 and 3 more]; EXOSC9 (IntAct/CORUM) [PMID 11719186, 14681455, 17174896, 20531386, 23352926, 23439679 and 3 more].